anaphase-promoting complex binding
Nakaseomyces glabratus CBS 138, Gene Ontology annotations

Binding to an anaphase-promoting complex. A ubiquitin ligase complex that degrades mitotic cyclins and anaphase inhibitory protein, thereby triggering sister chromatid separation and exit from mitosis.

Identifier: GO:0010997
Synonyms: APC binding
Parent terms: is a protein-containing complex binding
Aspect: molecular function
Evidence codes: IEA electronic annotation

Genes annotated directly (3):
- CAGL0J01089g: enables, IEA
- CAGL0L06578g: enables, IEA
- CAGL0A00605g: enables, IEA
